# GOBP_EXOCRINE_SYSTEM_DEVELOPMENT

Organism: Homo sapiens
Source: MSigDB 2026.2.Hs, GO biological process

exocrine system development

Members (16):
- ASCL3 (achaete-scute family bHLH transcription factor 3)
- BTBD7 (BTB domain containing 7)
- FGF10 (fibroblast growth factor 10)
- FGFR2 (fibroblast growth factor receptor 2)
- HGF (hepatocyte growth factor)
- IGSF3 (immunoglobulin superfamily member 3)
- NKX3-1 (NK3 homeobox 1)
- NR5A2 (nuclear receptor subfamily 5 group A member 2)
- PDGFA (platelet derived growth factor subunit A)
- PTF1A (pancreas associated transcription factor 1a)
- RAB26 (RAB26, member RAS oncogene family)
- SRP54 (signal recognition particle 54)
- TGFB1 (transforming growth factor beta 1)
- TGFB2 (transforming growth factor beta 2)
- TGFB3 (transforming growth factor beta 3)
- WLS (Wnt ligand secretion mediator)

Exact source: GO:0035272
